Organism: Sus scrofa
Source: Gene Ontology annotations
Aspect: biological process
Evidence codes: IBA biological aspect of ancestor; IDA direct assay; IEA electronic annotation; ISS sequence or structural similarity

Genes annotated directly (4):
- JUN (Jun proto-oncogene, AP-1 transcription factor subunit): involved in, IDA PMID:25110868
- MEF2C (myocyte enhancer factor 2C): involved in, ISS
- NFKBIL1 (NFKB inhibitor like 1): involved in, IEA; ISS
- VIM (vimentin): involved in, ISS

Genes annotated directly: involved in, IBA (11):
- LOC100520680 (platelet factor 4)
- NFKBIB (NFKB inhibitor beta)
- PPBP (pro-platelet basic protein)
- IL1A (interleukin 1 alpha)
- IL1B (interleukin 1 beta)
- IL18 (interleukin 18)
- LOC110258578
- TNIP1 (TNFAIP3 interacting protein 1)
- LOC110255300
- CCL27 (C-C motif chemokine ligand 27)
- CXCL13 (C-X-C motif chemokine ligand 13)

Genes annotated directly: involved in, IEA (49):
PLSCR3, CD180, SBNO2, TNFRSF1A, IL10, RARA, AXL, HMGB2, CACTIN, CHMP5, PPM1E, MALT1, PABPN1, MIR431, SERPINE1, ABCA1, WNT5A, RHOA, CX3CR1, HAVCR2, TNIP2, NUGGC, CTR9, NR1D1, DAB2IP,
CD14, CASP7, MIR342, TNFRSF1B, LBP, NR1H4, GFI1, LDOC1, TLR4, NFKBIZ, PLAA, XBP1, TRIM41, ADAM9, SELENOS, AKAP8, MMP8, ACOD1, NR1H3, NFKB1, MIR224, TNFAIP3, STAP1, PLSCR4

Genes annotated directly: involved in, IBA; IEA (5):
- AMCF-II (alveolar macrophage-derived chemotactic factor-II)
- CXCL8 (C-X-C motif chemokine ligand 8)
- RELA (RELA proto-oncogene, NF-kB subunit)
- SHPK (sedoheptulokinase)
- TNIP3 (TNFAIP3 interacting protein 3)

Further genes annotated to more specific terms (16):
BPI, CD6, GSK3A, IRAK1, IRAK2, IRAK4, JAK2, LY96, NFKBIA, PLCG2, PTAFR, SCARB1, TLR1, TLR2, TLR6, TRAF6

GO term: cellular response to lipopolysaccharide
Any process that results in a change in state or activity of a cell (in terms of movement, secretion, enzyme production, gene expression, etc.) as a result of a lipopolysaccharide stimulus; lipopolysaccharide is a major component of the cell wall of gram-negative bacteria.
Identifier: GO:0071222
Synonyms: cellular response to LPS
Parent terms: is a response to lipopolysaccharide; is a cellular response to molecule of bacterial origin; is a cellular response to lipid; is a cellular response to oxygen-containing compound
Child terms with annotated genes: lipopolysaccharide-mediated signaling pathway (19); tolerance induction to lipopolysaccharide (2)
